# NUP85

Organism: Homo sapiens
Source: Enrichr library BioPlex 2017
Set type: proteins that physically interact with the named protein or belong to its complex
Resource: http://bioplex.hms.harvard.edu/

Genes (10):
- CCDC183 (coiled-coil domain containing 183)
- CD70 (CD70 molecule)
- ENPP6 (ectonucleotide pyrophosphatase/phosphodiesterase 6)
- NUP43 (nucleoporin 43)
- PNKD (PNKD metallo-beta-lactamase domain containing)
- SEC13 (SEC13 homolog, nuclear pore and COPII component)
- SPAST (spastin)
- UXS1 (UDP-glucuronate decarboxylase 1)
- VASN (vasorin)
- ZNF785 (zinc finger protein 785)
